# mitochondrial crista junction

Organism: Homo sapiens
Source: Harmonizome dataset COMPARTMENTS Text-mining Protein Localization Evidence Scores
Set type: cellular component
Association: protein-cellular component associations from automated text-mining of biomedical literature
Measurement: association by text-mining

A tubular structure of relatively uniform size that connects a mitochondrial crista to the mitochondrial inner boundary membrane. (Gene Ontology, GO_0044284)

Genes (20):
IMMT, CHCHD3, CHCHD10, DNAJC11, APOOL, SAMM50, APOO, OPA1, CHURC1, ROMO1, CRLF1, TAFAZZIN, TOB1, TMEM11, CHCHD4, BAX, ATP5PO, GFER, PPIF, BCL2L11
